# Kinome_2079

Organism: Homo sapiens
Source: Probes & Drugs

Targets (105):
- ABL1 (ABL proto-oncogene 1, non-receptor tyrosine kinase): biochemical pActivity 6.6
- AKT3 (AKT serine/threonine kinase 3): biochemical pActivity 6.5
- ALK (ALK receptor tyrosine kinase): biochemical pActivity 7.2
- BLK (BLK proto-oncogene, Src family tyrosine kinase): biochemical pActivity 6.9
- BRSK1 (BR serine/threonine kinase 1): biochemical pActivity 5.4
- BTK (Bruton tyrosine kinase): biochemical pActivity 5.6
- CAMK1 (calcium/calmodulin dependent protein kinase I): biochemical pActivity 6.2
- CAMK2D (calcium/calmodulin dependent protein kinase II delta): biochemical pActivity 6.4
- CAMK2G (calcium/calmodulin dependent protein kinase II gamma): biochemical pActivity 6.4
- CAMKK2 (calcium/calmodulin dependent protein kinase kinase 2): biochemical pActivity 6.8
- CDC42BPA (CDC42 binding protein kinase alpha): biochemical pActivity 5.7
- CDC7 (cell division cycle 7): biochemical pActivity 7.2
- CDK1 (cyclin dependent kinase 1): biochemical pActivity 5.4
- CDK2 (cyclin dependent kinase 2): biochemical pActivity 7.0
- CDK5 (cyclin dependent kinase 5): biochemical pActivity 6.5
- CDK7 (cyclin dependent kinase 7): biochemical pActivity 6.8
- CDK8 (cyclin dependent kinase 8): biochemical pActivity 5.5
- CHEK1 (checkpoint kinase 1): biochemical pActivity 5.9
- CHEK2 (checkpoint kinase 2): biochemical pActivity 7.0
- CLK2 (CDC like kinase 2): biochemical pActivity 6.0
- CLK4 (CDC like kinase 4): biochemical pActivity 7.1
- CSF1R (colony stimulating factor 1 receptor): biochemical pActivity 6.0
- CSNK1A1 (casein kinase 1 alpha 1): biochemical pActivity 6.0
- CSNK1G1 (casein kinase 1 gamma 1): biochemical pActivity 6.0
- CSNK1G2 (casein kinase 1 gamma 2): biochemical pActivity 6.3
- CSNK1G3 (casein kinase 1 gamma 3): biochemical pActivity 5.6
- CSNK2A1 (casein kinase 2 alpha 1): biochemical pActivity 5.3
- DAPK3 (death associated protein kinase 3): biochemical pActivity 7.0
- DYRK1B (dual specificity tyrosine phosphorylation regulated kinase 1B): biochemical pActivity 6.1
- DYRK3 (dual specificity tyrosine phosphorylation regulated kinase 3): biochemical pActivity 5.4
- FER (FER tyrosine kinase): biochemical pActivity 8.5
- FGFR1 (fibroblast growth factor receptor 1): biochemical pActivity 5.5
- FRK (fyn related Src family tyrosine kinase): biochemical pActivity 8.0
- FYN (FYN proto-oncogene, Src family tyrosine kinase): biochemical pActivity 6.2
- GSK3A (glycogen synthase kinase 3 alpha): biochemical pActivity 5.6
- HCK (HCK proto-oncogene, Src family tyrosine kinase): biochemical pActivity 6.7
- HIPK2 (homeodomain interacting protein kinase 2): biochemical pActivity 6.1
- HIPK4 (homeodomain interacting protein kinase 4): biochemical pActivity 5.3
- IGF1R (insulin like growth factor 1 receptor): biochemical pActivity 6.7
- IRAK1 (interleukin 1 receptor associated kinase 1): biochemical pActivity 7.2
- IRAK4 (interleukin 1 receptor associated kinase 4): biochemical pActivity 7.3
- ITK (IL2 inducible T cell kinase): biochemical pActivity 5.9
- JAK2 (Janus kinase 2): biochemical pActivity 6.2
- JAK3 (Janus kinase 3): biochemical pActivity 6.0
- KDR (kinase insert domain receptor): biochemical pActivity 6.4
- LCK (LCK proto-oncogene, Src family tyrosine kinase): biochemical pActivity 5.7
- LRRK2 (leucine rich repeat kinase 2): biochemical pActivity 7.9
- LTK (leukocyte receptor tyrosine kinase): biochemical pActivity 8.0
- MAP2K1 (mitogen-activated protein kinase kinase 1): biochemical pActivity 6.3
- MAP2K2 (mitogen-activated protein kinase kinase 2): biochemical pActivity 5.9
- MAP3K10 (mitogen-activated protein kinase kinase kinase 10): biochemical pActivity 6.9
- MAP4K2 (mitogen-activated protein kinase kinase kinase kinase 2): biochemical pActivity 7.7
- MAP4K4 (mitogen-activated protein kinase kinase kinase kinase 4): biochemical pActivity 7.3
- MAP4K5 (mitogen-activated protein kinase kinase kinase kinase 5): biochemical pActivity 7.7
- MAPK1 (mitogen-activated protein kinase 1): biochemical pActivity 5.9
- MAPK10 (mitogen-activated protein kinase 10): biochemical pActivity 6.3
- MAPKAPK2 (MAPK activated protein kinase 2): biochemical pActivity 5.4
- MARK3 (microtubule affinity regulating kinase 3): biochemical pActivity 6.6
- MARK4 (microtubule affinity regulating kinase 4): biochemical pActivity 6.6
- MET (MET proto-oncogene, receptor tyrosine kinase): biochemical pActivity 6.0
- MINK1 (misshapen like kinase 1): biochemical pActivity 7.0
- MKNK2 (MAPK interacting serine/threonine kinase 2): biochemical pActivity 6.4
- MST1R (macrophage stimulating 1 receptor): biochemical pActivity 6.7
- NEK4 (NIMA related kinase 4): biochemical pActivity 6.0
- NTRK2 (neurotrophic receptor tyrosine kinase 2): biochemical pActivity 5.6
- PAK1 (p21 (RAC1) activated kinase 1): biochemical pActivity 5.4
- PAK4 (p21 (RAC1) activated kinase 4): biochemical pActivity 8.0
- PBK (PDZ binding kinase): biochemical pActivity 8.0
- PDGFRA (platelet derived growth factor receptor alpha): biochemical pActivity 5.9
- PDGFRB (platelet derived growth factor receptor beta): biochemical pActivity 6.4
- PDPK1 (3-phosphoinositide dependent protein kinase 1): biochemical pActivity 7.4
- PHKG2 (phosphorylase kinase catalytic subunit gamma 2): biochemical pActivity 6.6
- PIM1 (Pim-1 proto-oncogene, serine/threonine kinase): biochemical pActivity 5.7
- PIM2 (Pim-2 proto-oncogene, serine/threonine kinase): biochemical pActivity 7.0
- PIM3 (Pim-3 proto-oncogene, serine/threonine kinase): biochemical pActivity 8.0
- PKN2 (protein kinase N2): biochemical pActivity 6.3
- PLK4 (polo like kinase 4): biochemical pActivity 6.9
- PRKAA1 (protein kinase AMP-activated catalytic subunit alpha 1): biochemical pActivity 6.1
- PRKACA (protein kinase cAMP-activated catalytic subunit alpha): biochemical pActivity 6.8
- PRKCD (protein kinase C delta): biochemical pActivity 6.9
- PRKCG (protein kinase C gamma): biochemical pActivity 7.2
- PRKCI (protein kinase C iota): biochemical pActivity 5.5
- PRKCQ (protein kinase C theta): biochemical pActivity 6.4
- PRKD2 (protein kinase D2): biochemical pActivity 6.9
- PRKD3 (protein kinase D3): biochemical pActivity 7.1
- PTK2 (protein tyrosine kinase 2): biochemical pActivity 6.5
- PTK6 (protein tyrosine kinase 6): biochemical pActivity 5.7
- RET (ret proto-oncogene): biochemical pActivity 7.1
- ROCK1 (Rho associated coiled-coil containing protein kinase 1): biochemical pActivity 7.2
- ROCK2 (Rho associated coiled-coil containing protein kinase 2): biochemical pActivity 7.6
- ROS1 (ROS proto-oncogene 1, receptor tyrosine kinase): biochemical pActivity 8.2
- RPS6KA3 (ribosomal protein S6 kinase A3): biochemical pActivity 6.4
- RPS6KA5 (ribosomal protein S6 kinase A5): biochemical pActivity 6.0
- RPS6KB1 (ribosomal protein S6 kinase B1): biochemical pActivity 6.9
- SIK2 (salt inducible kinase 2): biochemical pActivity 7.8
- SLK (STE20 like kinase): biochemical pActivity 8.3
- SRC (SRC proto-oncogene, non-receptor tyrosine kinase): biochemical pActivity 6.8
- STK17A (serine/threonine kinase 17a): biochemical pActivity 6.1
- STK3 (serine/threonine kinase 3): biochemical pActivity 6.9
- TAOK1 (TAO kinase 1): biochemical pActivity 5.8
- TNK2 (tyrosine kinase non receptor 2): biochemical pActivity 6.1
- TSSK1B (testis specific serine kinase 1B): biochemical pActivity 7.1
- TSSK2 (testis specific serine kinase 2): biochemical pActivity 7.1
- TYK2 (tyrosine kinase 2): biochemical pActivity 5.9
- TYRO3 (TYRO3 protein tyrosine kinase): biochemical pActivity 6.5
